# intracellular lipid transport

Organism: Mus musculus
Source: Gene Ontology annotations
Aspect: biological process
Evidence codes: IEA electronic annotation; IMP mutant phenotype; ISO sequence orthology; ISS sequence or structural similarity

The directed movement of lipids within cells.

Genes annotated directly (3):
- Fabp3 (fatty acid binding protein 3, muscle and heart): involved in, IMP (occurs in heart; has input long-chain fatty acid) PMID:10224224; IMP (occurs in brain; has input arachidonic acid) PMID:15835924
- Npc1 (NPC intracellular cholesterol transporter 1): involved in, ISS; IEA; ISO
- Tmem41b (transmembrane protein 41B): involved in, IEA; ISO

Further genes annotated to more specific terms (43):
Abcg1, Plekha8, Sgpp1, Vapa, Cpt2, Arv1, Vps53, Abca1, Abcd4, Gramd1a, Pip4k2a, Rab7, Syt7, Vps52, Npc2, Rilp, Gramd1b, Cpt1b, Lrp6, Osbpl1a, Relch, Scp2, Star, Vps51, Cert1,
Serac1, Gramd1c, Tspo2, Ldlr, Abcd3, Arl8b, Ldlrap1, Vps4a, Abcd1, Abcd2, Stard4, Vps54, Dctn1, Osbpl2, Osbp, Snord60, Slc25a20, Tpcn2

Identifier: GO:0032365
Parent terms: is a lipid transport; is a intracellular transport
Child terms with annotated genes: carnitine shuttle (3); long-chain fatty acid import into peroxisome (4); intracellular sterol transport (33); ER to Golgi ceramide transport (4)
